chaperone cofactor-dependent protein refolding (GO:0051085)
Rattus norvegicus, miEAA, GO Annotations indirect mature

microRNAs (3):
rno-miR-378a-3p, rno-miR-378a-5p, rno-miR-17-5p
